Organism: Caenorhabditis elegans
Source: Alliance of Genome Resources disease annotations
Evidence codes: IEA electronic annotation

Associated genes (1):
- sma-6 (Serine/threonine-protein kinase receptor sma-6): implicated via orthology, IEA based on BMPR1B (Hsa)

Disease: acromesomelic dysplasia 3
An acromesomelic dysplasia that is characterized by short stature and shortened limbs with severe distal limb anomalies with rudimentary fingers and toes and that has material basis in homozygous mutation in the BMPR1B gene on chromosome 4q22.
Identifier: DOID:0081237
Synonyms: acromesomelic chondrodysplasia, with genital anomalies; acromesomelic chondrodysplasia with or without genital anomalies; acromesomelic dysplasia, Demirhan type; AMD3; AMDD
Parent terms: is a autosomal recessive disease; is a acromesomelic dysplasia; is a ovarian disease; is a Congenital Limb Deformities
